Factor: ZNF486 (zinc finger protein 486)
Species: Homo sapiens
Database: GTRD 20.06
Method: at least one ChIP-seq meta-cluster of the factor in the promoter, -1000 to +100 bp from the transcription start site

Bound genes (384):
AC026785.3, TRBV21-1, AC106820.3, SLC25A24, TENM3, AL627171.1, ENSG00000250290, ENSG00000244550, LTBP4, ENSG00000244676, GULP1, ADIPOR1, ENSG00000272356, ENSG00000226570, LOC100419861, AC010486.1, INSR, MKX, MIR764, IL2RB, AC097110.1, CST7, RNA5SP232, CPD, ENSG00000253204,
PES1P2, MIR1252, CNOT4, MTND1P34, FBLN7, ENSG00000241947, RIC1, LINC00869, LINC02050, PIP4P2, ADAM18, RN7SKP59, ENSG00000004866, RNU7-148P, BAAT, LOC100418888, SRGAP1, ZNF780A, ENSG00000278989, PRKAG2, ZNF609, CEP164, SDCBP, CHURC1-FNTB, RN7SL802P,
ENSG00000259637, RNA5SP117, HEMGN, RN7SL473P, PRSS58, KMT2A, AL137001.1, AC011379.1, ARL15, LRP12, ENSG00000279476, ENSG00000280128, ODF2L, ENSG00000227175, ENSG00000265934, OR2A15P, ENSG00000169093, GSTA4, GUCY2C, ENSG00000275592, RNU6-163P, ERBB4, AC092336.1, HLA-DPB1, AC006372.2,
CALCRL, ENSG00000240132, NEO1, LINC02953, RNU6-944P, TOP3B, ENSG00000230124, ENSG00000205682, CD209, AC138305.2, ENSG00000279794, TRGV2, LINC01722, ENSG00000239809, SNX12, FRYL, CLASP2, MTHFD2L, LOC121627959, AC016598.1, ABCA9-AS1, Y_RNA, DNAI3, DISP1, SEM1,
Metazoa_SRP, TIMCC, ZCCHC4, DNAJC13, ENSG00000219926, ENSG00000187481, SEL1L3, MTCO3P44, MAMDC2-AS1, PTPRD, SLC22A15, ENSG00000237956, IFNA2, RMP24P1, COPA, ENSG00000237746, RPL13P7, TXK, HERC1, ENSG00000253823, GOSR2, ISYNA1P1, FAM170B-AS1, PALM, ULK2,
FADS2, RNU6-1106P, SDHAP2, CNDP1, RNU6-1059P, CCDC81, ENSG00000236852, RNU2-31P, MIR4715, ENSG00000213587, AKR1C7P, ABCA8, ENSG00000240959, ENSG00000279200, STK10, ENSG00000258376, ENSG00000217527, MTIF2P1, RNU1-52P, ENSG00000279024, AAK1, RFX3, ENSG00000280041, RNU6-33P, RNU5A-5P,
SLC3A1, ENSG00000255493, TUBAP7, METAP1, MYO1C, ZNF536, STK31, RPS18P2, HPSE, ENSG00000267742, ENSG00000270447, ENSG00000280348, PPIAP46, DDX11L17, ENSG00000178654, ENSG00000277493, AC002551.1, ENSG00000254441, ENSG00000225971, LINC01068, GNG4, NDEL1, BTBD1, ARL5A, RBPMS,
ENSG00000229840, RN7SL392P, ENSG00000231471, KCNIP4, AC005899.7, RABGAP1L, ENSG00000227971, ENSG00000255161, CALM1P1, TUBGCP3, RNA5SP157, SMARCA1, SNX29P2, LINC02436, ENSG00000233613, SDHAP4, CHURC1, RN7SL587P, LOC100506911, NECTIN1, ENSG00000236414, KLHL26, ENSG00000232105, NRN1L, WEE2,
ZSCAN31, ENSG00000270584, SPOCK1, LINC03063, LINC01981, TMC1, TPRX1, RN7SKP27, STK36, PLPP5, ENSG00000258193, LIPM, ENSG00000224078, AC005899.5, LOC100422549, SPINK9, CDKL5, ENSG00000225885, MIR3117, CMKLR1, MIR4773-2, CRYM, RNU6-232P, ENSG00000158482, RBFADN,
PFDN4, AC008115.4, ENSG00000250030, ENSG00000254924, RAB3GAP1, DLX6, AC005537.1, AC080013.4, PSMD11, BRCA1, SLC24A5, RN7SL322P, SCPEP1, PPP4R1, STAG3L5P, ENSG00000253845, ENSG00000261424, HDAC1P2, ENSG00000235937, ITGAL, KRT224P, GTF2IP22, ACSM3, ZNRF1, SAT1,
PURPL, AC010424.2, CDYL, AP005328.1, MIR7843, CMTM7, ENSG00000229289, GGTA1, SMPD4P1, ENSG00000279025, Z95114.2, DAD1, HNRNPA3P3, SPICP5, TRPC6P10, DHX30, USP54, ANO3, LOC100421513, UBR5, AC015574.1, TRBV21OR9-2, AP001596.1, ENSG00000228624, ENSG00000234800,
ENSG00000252852, ARMC10, BTRC, ENSG00000269749, KRT8P11, TRPV1, CDH10, ENSG00000230889, AL139120.1, ENSG00000272752, PTP4A1, ZNF410, ENSG00000251627, AC022367.1, CYP4F3, TOGARAM1, CKB, LOC105374910, DCTN4, OLFM3, AC090651.1, PHGDH, DNAJB6P1, PTPRK, HAUS8P1,
LINC02104, SNRNP27, POLI, ENSG00000225690, SPOCD1, CDH26, NUP160, PTPN2, AC022164.1, ENSG00000235616, ENSG00000242683, CCAR1, OR7E101P, ENSG00000262633, LDHD, ENSG00000241965, ENSG00000226466, TLK1, DMGDH, RNA5SP399, AC006441.1, SLC13A3, DYTN, CDK14, AC079801.1,
ENSG00000272281, BRD7P7, RNA5SP261, AC010145.1, PLAGL1, RNU6-1009P, AL117378.2, RNU6-1310P, RABEP2, RNU6-567P, PLLP, CRX, ERCC6L2, APOBEC3B, SSR1, RN7SKP219, NCOA2, ENSG00000260249, ENSG00000279734, JCHAIN, CYP4Z1, CHRNA3, RNU6-1323P, ZNF567, HPAT5,
NRCAM, RPS23P10, FA2H, LINC00868, FBXW8, AC027796.5, FAM216B, IL23R, MAP3K7CL, GSTO1, PLSCR5, ENSG00000257611, FHL2, ENSG00000249028, KRT18P68, AC130324.1, LINC02159, ENSG00000270234, MIR99AHG, ENSG00000279926, ENSG00000245552, ENSG00000226339, ENSG00000229703, ENSG00000278865, FAM81B,
NUDCD1, RFC1, ENSG00000271361, TEC, CTNNA2, RN7SKP112, MIR1277, EGR4, SLC36A4
